Organism: Mus musculus
Source: singleCellBase
Tissue: Gland

Markers, PMID 30283141 (1):
- Cd74 (CD74 antigen (invariant polypeptide of major histocompatibility complex, class II antigen-associated))

Markers, PMID 31701034 (1):
Cd19

Markers, PMID 32479261 (2):
Igkc, Ms4a1

Markers, PMID 32785175 (1):
- Cd79a (CD79A antigen (immunoglobulin-associated alpha))

Cell type: B cells, Gland
Papers: Single-cell transcriptomics of 20 Mouse organs creates a Tabula Muris | Single-cell RNA-sequencing analysis of estrogenand endocrine-disrupting chemical-induced reorganization of Mouse mammary gland | Tissue-resident macrophages promote extracellular matrix homeostasis in the mammary gland stroma of nulliparous Mouse | Single-Cell RNA-seq Reveals Obesity-Induced Alterations in the Brca1-Mutated Mammary Gland Microenvironment
